Organism: Homo sapiens
Source: DISEASES (Jensen lab), knowledge channel; confidence from 1 to 5

Genes annotated directly (1):
- ESCO2 (establishment of sister chromatid cohesion N-acetyltransferase 2): confidence 5, MedlinePlus

Term: Roberts syndrome
A syndrome characterized by tetraphocomelia, craniofacial anomalies, growth retardation, intellectual disability, and cardiac and renal abnormalities that has material basis in homozygous or compound heterozygous mutation in the ESCO2 gene on chromosome 8p21.1.
Identifier: DOID:5325
Synonyms: Appelt-Gerken-Lenz syndrome; hypomelia hypotrichosis facial hemangioma syndrome; long bone deficiencies associated with cleft lip-palate; pseudothalidomide syndrome; RBS; Roberts-SC phocomelia syndrome
Parent terms: is a autosomal recessive disease; is a syndrome; is a Ectromelia; is a Hypertelorism; is a Craniofacial Abnormalities
